Gene set: negative regulation of GTPase activity
Species: Homo sapiens
Database: Harmonizome dataset GO Biological Process Annotations 2023
Description: Any process that stops or reduces the rate of GTP hydrolysis by a GTPase. (Gene Ontology, GO_0034260)
Link: http://amigo.geneontology.org/amigo/term/GO_0034260
Set type: biological process
Association: gene-biological process associations from curated gene annotations
Measurement: association by literature curation

Genes (22):
DAB2IP LRRK2 LRCH1 BCAS3 HRAS GMIP FICD CPEB2 RCC2 FZD10 ARL2 USP17L2 PLXNB3 SH3BP4 WNK1 TMED2 KLRK1 ARFGEF1 RRP1B RASA4 RDX GPSM1
